ANKRD20A11P
Homo sapiens, miEAA, NPInter mature

microRNAs (2):
- hsa-miR-138-2-3p
- hsa-miR-613
